# MP_ABSENT_BRACHIAL_LYMPH_NODES

Organism: Mus musculus
Source: MSigDB 2026.2.Mm, Mammalian Phenotype Ontology

absence of the lymph nodes located along the brachial vein that receive drainage from most of the free upper limb and send efferent vessels to the central axillary lymph nodes

Members (6):
- Cxcl13 (C-X-C motif chemokine ligand 13)
- Cxcr5 (C-X-C motif chemokine receptor 5)
- Lta (lymphotoxin A)
- Ltb (lymphotoxin B)
- Nfkb2 (nuclear factor of kappa light polypeptide gene enhancer in B cells 2, p49/p100)
- Tnf (tumor necrosis factor)

Exact source: MP:0009628
